Metabolomics Workbench Metabolites 2022
Organism: Homo sapiens
Source: Enrichr
Each entry lists enzymes and proteins linked to a metabolite.

Lauroyl-CoA: HADHB, MECR, ACADM, ACOX3, ACADL, ACAA2
1-Acylglycerol: PNLIPRP1, MGLL, PNPLA2, PNPLA3, PNLIP
11-Deoxycorticosterone: SRD5A3, SRD5A2, HSD3B1, CYP11B2, CYP21A2, HSD3B2, SRD5A1
Phosphoethanolamine: PHOSPHO1, SGPL1, PCYT2, CHKB, ETNK2, ETNK1
9(10)-EpOME: CYP2C9, CYP2C8, CYP3A4, CYP2E1, CYP2C19, CYP2J2
12(13)-EpOME: CYP2C9, CYP2C8, CYP3A4, CYP2E1, CYP2C19, CYP2J2
15S-HpETE: GPX1, GPX3, GPX2, CYP2C8, GPX7, GPX8, ALOX15B, CYP2J2
3-Oxohexanoyl-CoA: HADHB, HADHA, ACAT1, EHHADH, ACAA2, HADH, ACAT2
Glucosamine 6-Phosphate: GNPDA1, GFPT1, GFPT2, GNPNAT1, HK1, HK3, HK2
2-Phospho-D-glycerate: MINPP1, GLYCTK, PGAM1, PGAM2, ENO1, ENO2, ENO3
3,4-Dihydroxymandelaldehyde: ADH4, MAOB, ADH1C, MAOA, ALDH3A1, ADH1B, ADH6, ADH7
3,4-Dihydroxyphenylglycol: ADH4, ADH1C, ADH1B, COMT, ADH6, ADH7
Ethanol: ADH4, ADH1C, ADH1B, AKR1A1, ADH6, ADH7
3-Dehydroxycarnitine: ALDH3A2, ALDH7A1, ALDH2, BBOX1, ALDH9A1
3-Mercaptopyruvic Acid: LDHB, LDHA, GOT2, TST, MPST, LDHAL6A
3-Methylbut-2-enoyl-CoA: MCCC1, HADHA, IVD, MCCC2, EHHADH, ECHS1
3-Oxotetradecanoyl-CoA: HADHB, HADHA, EHHADH, ACAA2, HADH
3-Oxooctanoyl-CoA: HADHB, HADHA, EHHADH, ACAA2, HADH
3-Phospho-D-glyceroyl Dihydrogen Phosphate: GAPDHS, PGK1, BPGM, GAPDH, PGM2L1
3-Phosphoglyceric Acid: PGAM1, PGAM2, PGK1, PHGDH, BPGM, PGM2L1
Imidazole-4-acetaldehyde: ALDH3A2, ALDH7A1, ALDH2, AOC1, ALDH9A1
3alpha,7alpha-Dihydroxy-5beta-cholestan-26-al: CYP27A1, ALDH3A2, ALDH7A1, ALDH2, ALDH9A1
3alpha,7alpha-Dihydroxy-5beta-cholestanoic Acid: CYP27A1, ALDH3A2, ALDH7A1, ALDH2, ALDH9A1, SLC27A5
Uridine: UCK2, UCK1, NT5C1B-RDH14, UPP2, UCKL1, UPP1
Ubiquinone-1: NDUFS8, NDUFS7, NDUFS3, NDUFS2, NDUFV2, NDUFV1
5,10-Methenyltetrahydrofolate: MTHFD2, MTHFD1, ST20-MTHFS, MTHFS, GART, FTCD
5-Hydroxyindoleacetic Acid: ALDH3A2, ALDH7A1, ALDH2, ASMT, AOX1, ALDH9A1
Fumaric Acid: FH, ASL, SDHD, SDHB, FAH, SDHC, SDHA
5alpha-Pregnane-3,20-dione: SRD5A3, SRD5A2, AKR1C2, AKR1C3, SRD5A1
5S-HpETE: GPX1, GPX3, GPX2, GPX7, GPX8
9-cis-Retinal: RDH12, ALDH1A3, RDH11, ALDH1A2, AOX1, RDH5, DHRS4
Deamino-NAD+: NUDT12, NMNAT2, NMNAT1, NMNAT3, NADSYN1
Putrescine: AOC1, ODC1, SRM, PAOX, SAT1
Aflatoxin B1: CYP2A7, CYP2A6, CYP2A13, CYP3A4, CYP3A5
Isocitric Acid: IDH1, IDH3G, IDH2, ACO2, IDH3A, IDH3B
Cortisol: HSD11B2, HSD3B1, CYP11B2, CYP21A2, HSD3B2, CYP11B1, HSD11B1
Pantetheine 4'-Phosphate: PANK3, PANK1, PANK2, ENPP1, PPCDC
Triacylglycerol: PNLIPRP1, DGAT2, LPL, LIPC, PNPLA2, PNPLA3, PNLIP
Chloral Hydrate: ADH4, ADH1C, ALDH3A1, ADH1B, ADH6, ADH7
Dopamine: DDC, MAOB, MAOA, DBH, TYR, COMT
